Organism: Homo sapiens
Source: Enrichr library GO Biological Process 2026
Set type: genes annotated to a Gene Ontology biological process
Resource: http://www.geneontology.org/

Genes (531):
ACAN, ACHE, ACTL6A, ACTL6B, ACVR1B, ACVR1C, ADAM22, ADAM23, ADGRA2, ADGRB1, ADGRB2, ADGRF1, ADGRG6, ADGRL3, ADGRV1, ADNP2, ADORA1, ADORA2A, AGRN, AKAP5, ALDH1A2, ALDH3A2, ALDH5A1, ANKLE2, APAF1,
APBA1, APBA2, APC, APC2, APLP1, APLP2, APP, ARHGAP4, ARNT2, ASCL1, ATN1, ATOH1, ATXN10, ATXN3, AVIL, AXL, B3GNT5, BCAN, BDNF, BOC, BPNT1, BTBD1, BTBD2, BTBD3, BTBD6,
BTD, C3orf70, CABLES1, CAPG, CBLN1, CDH1, CDH2, CDK5, CDK5RAP2, CDON, CELSR1, CER1, CHAC1, CHD7, CHERP, CHRM1, CHRM2, CHRM3, CHRNA3, CHST8, CLN5, CLN8, CNTFR, CNTN4, CNTN6,
CNTNAP1, CNTNAP2, CNTNAP3, CNTNAP3B, CNTNAP3C, CNTNAP4, CNTNAP5, COX7B, CRIM1, CRMP1, CSPG4, CSPG5, CTF1, CXCL1, CXCR4, CYP26A1, CYP26B1, CYP26C1, CYP46A1, DACT1, DAGLA, DAGLB, DBNL, DCHS1, DCLK1,
DCTN1, DCX, DHX30, DLG1, DLG2, DLG3, DLG4, DLX5, DLX6, DMBX1, DNER, DNM3, DOC2A, DPF1, DPYSL2, DPYSL4, DPYSL5, DRD1, DRD2, DRP2, DSCAM, DSCAML1, DVL1, DYRK1A, ECRG4,
ECT2, EDNRB, EFNB3, EGFLAM, EGR2, EIF2B2, ELP3, EMX1, EMX2, ENC1, EP300, EP400, EPHB1, EPHB2, ERBB3, ERBB4, ERCC6, ESS2, EVL, FABP7, FARP1, FAT4, FBXL17, FEZ1, FEZ2,
FGF1, FGF10, FGF11, FGF12, FGF13, FGF14, FGF16, FGF17, FGF18, FGF19, FGF2, FGF20, FGF21, FGF22, FGF23, FGF3, FGF4, FGF5, FGF6, FGF7, FGF8, FGF9, FKTN, FLRT3, FN1,
FTSJ1, FUZ, FZD5, FZD9, GBA2, GBX2, GDA, GDF11, GDNF, GFRA1, GFRA2, GFRA3, GFRA4, GFRAL, GJB1, GLIS2, GLRB, GMFB, GPM6A, GPM6B, GRHL2, GRIA1, GRIK1, GSN, GSS,
GSTP1, GSX1, HAP1, HAPLN1, HAPLN2, HAPLN3, HAPLN4, HDAC4, HES1, HES5, HOXB2, HPCAL4, HTT, IGF2BP1, IGF2BP2, IGF2BP3, IGSF8, IL1RAPL2, IL3, INHBA, INTU, IRF2BPL, ITM2B, JAG1, JARID2,
JRKL, KALRN, KAT8, KCNQ2, KCTD12, KCTD16, KCTD8, KIRREL3, KLK6, L1CAM, LAMA1, LAMA2, LAMA3, LAMA4, LDB1, LDB2, LGI1, LHX1, LIG4, LIMK1, LPAR1, LRCH4, LRP5, LRP6, LSAMP,
LY6H, MAB21L2, MAL, MAMDC4, MAP1S, MAPT, MARCKS, MARCKSL1, MARK4, MBD5, MBNL1, MBP, MDGA1, MDGA2, MDK, MEF2C, MERTK, MESP1, MNX1, MOBP, MOG, MSI1, MSI2, MST1R, MTF1,
MTR, MYLIP, MYT1L, NAGLU, NAIP, NAV1, NAV2, NAV3, NBL1, NCAN, NCKAP1, NDP, NDUFS2, NDUFV2, NELL1, NES, NEURL1, NEUROD1, NEUROD2, NEUROG1, NEUROG3, NF1, NFASC, NHEJ1, NHLH1,
NHLH2, NINJ1, NINJ2, NLGN1, NLGN2, NLGN3, NLGN4X, NLGN4Y, NMUR2, NOG, NOTCH2, NOTO, NOVA1, NPAS1, NPAS2, NPTX1, NR2C2, NR2E1, NR2F1, NR2F2, NR2F6, NR5A2, NRCAM, NRG1, NRGN,
NRSN1, NRSN2, NRTN, NRXN1, NRXN2, NRXN3, NTF3, NTN5, NUMBL, OLFM1, OPHN1, P2RX5, PAFAH1B3, PAX2, PAX3, PAX5, PAX6, PAX7, PAX8, PCDH1, PCDHA1, PCDHA10, PCDHA11, PCDHA2, PCDHA3,
PCDHA4, PCDHA5, PCDHA6, PCDHA7, PCDHA8, PCDHAC1, PCDHAC2, PCDHB10, PCDHB11, PCDHB12, PCDHB13, PCDHB14, PCDHB15, PCDHB16, PCDHB2, PCDHB3, PCDHB4, PCDHB5, PCDHB6, PCDHB9, PCSK9, PDGFC, PGBD1, PHOX2B, PKD1,
PKD2, PLPPR1, PLXNA1, PLXNA2, PLXNA3, PLXNA4, PLXNB1, PLXNB2, PLXNB3, PLXNC1, PLXND1, PMP22, POFUT3, POU3F2, POU3F3, POU4F1, POU6F2, PPP1R17, PPP2R5D, PPT1, PRDM12, PRKN, PROP1, PROX1, PRPS1,
PSPN, PTEN, PTN, PTPRD, PTPRF, PTPRZ1, PTS, RAB29, RAPGEF5, RAPGEFL1, RBFOX1, RBFOX2, RBFOX3, RBM45, RELN, RITA1, RNF103, ROBO1, ROBO2, ROGDI, RPS6KA3, RPS6KA6, RXRA, RXRB, RXRG,
RYK, S100B, SCIN, SCN2A, SCN8A, SCRG1, SDCBP2, SDHA, SDK1, SDK2, SEMA4F, SEMA5A, SEMA6A, SEMA6B, SERF1A, SERPINI1, SH3GL1, SH3GL2, SH3GL3, SHANK2, SHANK3, SHC3, SHH, SHOX2, SIAH1,
SIM1, SIM2, SLC2A1, SLITRK1, SLITRK6, SMO, SMPD1, SNTG2, SOX10, SOX11, SOX14, SOX3, SOX4, SOX6, SOX8, SPG7, SPOCK1, SPOCK2, SPTBN1, SRGAP1, SRGAP2, SRGAP2B, SRGAP2C, SRGAP3, SRRM4,
ST8SIA2, ST8SIA4, STAT3, STIL, STMN3, SZT2, TAGLN3, TCF12, TENM1, TFAP2A, TFAP2B, TGFB1, TGFBR1, TGFBR2, THOC6, TIMM8A, TMOD2, TNR, TPP1, TRAK1, TRAK2, TRIM3, TRIM71, TRPC5, TYRO3,
UGT8, UNC119, UNC119B, USP20, USP33, UTP11, VAX1, VAX2, VCAN, VEGFA, VLDLR, VPS13B, VSIG10, VXN, WDPCP, WDR62, WNT2, WNT8B, WWP1, ZBTB16, ZC4H2, ZDHHC2, ZEB1, ZEB2, ZIC1,
ZIC2, ZIC3, ZIC4, ZIC5, ZMYND8, ZNF358

Set: Nervous System Development (GO:0007399)
